# rats

Organism: Homo sapiens
Source: Harmonizome dataset GeneRIF Biological Term Annotations
Set type: biological term
Association: gene-biological term associations from literature-supported statements describing functions of genes
Measurement: association by literature curation

Genes (188):
ABCB1, ABCB11, ABCG2, ACACB, ACE2, ADIPOQ, ADM, ADRB3, AGT, AGTR1, AKR1C3, AKT1, AMFR, APEX1, APOA1, APP, AQP2, ATP1A1, ATP7B, ATXN3, B2M, BCHE, BCL2, BMP2, BMP7,
BMPR2, C5AR1, CAMK2A, CASP1, CAV1, CAV2, CCL2, CCN2, CD14, CD40LG, CDK5R1, CDKN1B, CES1, CES2, CETP, CFH, CHRNA4, CLCN1, CNR1, COL2A1, CRH, CRP, CSF1R, CSF3, CTLA4,
CXCL10, CXCL5, CXCL8, CXCR3, CYP1A2, CYP24A1, CYP2E1, CYP2S1, CYP3A5, DIO2, DRD2, EDN1, EGFR, EPO, F10, F2RL2, F3, F7, FGF2, FGF7, FLT1, FLT3LG, FOLH1, FUS, GABBR2,
GATA4, GCG, GCH1, GH1, GHRL, GLO1, HDAC2, HIF1A, HLA-B, HMOX1, HSD17B1, HSPB1, HSPD1, IAPP, IDO1, IFNG, IGF1, IL17A, IL18, IL1B, IL4, IL6, INS, IRF1, ITGAM,
JAG2, KALRN, KCNJ11, KDR, KLK1, LDLR, LEP, LEPR, LGALS13, LRRK2, MANF, MAPK14, MAPT, MC4R, MED25, MIR26A1, MMP2, MYLIP, MYO1B, NES, NFE2L2, NFKB1, NGF, NKX2-5, NOS2,
NOS3, NOTCH2, NPFFR1, NPW, NR3C1, NTF3, P2RY12, PARK7, PCSK9, PER1, PLAT, PMP22, PNPLA3, POMC, PON1, PPARA, PRKCD, PRKN, PRL, PSEN1, PTGIS, PTGS2, REN, RGS9, RHO,
RLN1, RLN2, RLN3, SERPINB7, SERPINC1, SIRT1, SIRT6, SLC15A1, SLC22A8, SLC2A2, SLC6A3, SNCA, SOD1, SREBF1, TARDBP, TET2, TF, TFPI, TGFB1, TLR4, TNF, TNFRSF11B, TNFRSF1A, TNFSF10, TNNT2,
TP53, TRPV6, TSC2, TTN, UCP2, UGT1A1, UTS2R, VASH1, VEGFA, VEGFD, VIPR2, WARS1, YBX1
